microRNA: hsa-miR-6763-5p
Species: Homo sapiens
Database: DIANA-TarBase v9

Targets supported by qCLASH (1):
- RPS17 (ribosomal protein S17)
